Curated Gene Ontology annotations of one organism
Evidence codes: EXP inferred from experiment; IDA direct assay

lactoperoxidase activity (molecular function, GO:0140825)
- dyp1 (Dye-decolorizing peroxidase): enables, EXP PMID:23111597

peroxidase activity (molecular function, GO:0004601)
- dyp1: enables, IDA PMID:23111597

Organism: Mycena epipterygia
